Organism: Homo sapiens
Source: Harmonizome dataset PFOCR Pathway Figure Associations 2024
Set type: pathway
Association: protein-pathway associations extracted from figures in published literature
Measurement: association by literature curation

Genes (11):
- MSH5 (mutS homolog 5)
- MLH1 (mutL homolog 1)
- MSH4 (mutS homolog 4)
- FBH1 (F-box DNA helicase 1)
- RAD50 (RAD50 double strand break repair protein)
- SPO11 (SPO11 initiator of meiotic double strand breaks)
- RAD51 (RAD51 recombinase)
- MRE11 (MRE11 double strand break repair nuclease)
- RAD52 (RAD52 DNA repair protein)
- EXO1 (exonuclease 1)
- MUS81 (MUS81 structure-specific endonuclease subunit)

Set: PMC2583931__F1
Migrating D-loop model of recombination (Pathway Figure Optical Character Recognition, )
Study: PMC2583931
Link: https://pfocr.wikipathways.org/figures/PMC2583931__F1.html
